GO term: pigment metabolic process involved in pigmentation
Species: Sus scrofa
Database: Gene Ontology annotations
Description: The chemical reactions and pathways involving a pigment, any general or particular coloring matter in living organisms, resulting in the deposition or aggregation of pigment in an organism, tissue or cell.
Identifier: GO:0043474
Parent terms: is a pigment metabolic process; part of pigmentation
Aspect: biological process
Evidence codes: IBA biological aspect of ancestor; IEA electronic annotation

Genes annotated directly (1):
- MFSD12 (major facilitator superfamily domain containing 12): involved in, IBA; IEA
